Organism: Pseudomonas aeruginosa PAO1
Source: Gene Ontology annotations
Aspect: cellular component
Evidence codes: IBA biological aspect of ancestor; IDA direct assay; IEA electronic annotation

Genes annotated directly (7):
- fliI (flagellum-specific ATP synthase): part of, IEA
- rcpA: part of, IBA
- pscF (type III export protein PscF): part of, IDA PMID:16239085; IEA
- pscH (type III export protein PscH): part of, IEA
- pcrV: part of, IDA PMID:21479247
- PA1697: part of, IEA
- pscC: part of, IBA; IEA

GO term: type III protein secretion system complex
A complex of approximately 20 proteins, most of which are located in the cytoplasmic membrane that carries out protein secretion in the bacterial type III secretion system; type III secretion also requires a cytoplasmic, probably membrane-associated ATPase.
Identifier: GO:0030257
Synonyms: T3SS complex; TTSS complex
Parent terms: is a protein-containing complex
